HLA-DR antigens-associated invariant (CD74)
Therapeutic Target Database, clinical trial target

Gene: CD74
Synonyms: Ii; Ia antigenassociated invariant chain; Ia antigen-associated invariant chain; HLADR antigensassociated invariant chain; HLA-DR antigens-associated invariant chain; HLA class II histocompatibility antigen gamma chain; DHLAG
Function: Serves as cell surface receptor for the cytokine MIF. Plays a critical role in MHC class II antigen processing by stabilizing peptide-free class II alpha/beta heterodimers in a complex soon after their synthesis and directing transport of the complex from the endoplasmic reticulum to the endosomal/lysosomal system where the antigen processing and binding of antigenic peptides to MHC class II takes place.

Drugs by highest clinical status
Phase 1/2: Milatuzumab
